Organism: Arabidopsis thaliana
Source: Gene Ontology annotations
Aspect: biological process
Evidence codes: IBA biological aspect of ancestor; IEA electronic annotation; IEP expression pattern; IMP mutant phenotype

Genes annotated directly (24):
- ABCB1 (ATP binding cassette subfamily B1): acts upstream of or within, IMP PMID:15908594
- ABCB19 (ATP binding cassette subfamily B19): acts upstream of or within, IMP PMID:15908594
- ANN5 (annexin 5): acts upstream of or within, IEP PMID:16531057
- ANN6 (annexin 6): acts upstream of or within, IEP PMID:16531057
- AT2G18010 (SAUR-like auxin-responsive protein family): involved in, IEP PMID:29258424; IBA
- AT4G38860 (SAUR-like auxin-responsive protein family): involved in, IEP PMID:29258424; IBA
- CUL3 (cullin 3): acts upstream of or within, IMP PMID:15659098
- CYP707A1 (cytochrome P450, family 707, subfamily A, polypeptide 1): acts upstream of or within, IEP PMID:17010113
- CYP707A2 (cytochrome P450, family 707, subfamily A, polypeptide 2): acts upstream of or within, IEP PMID:17010113
- CYP707A3 (cytochrome P450, family 707, subfamily A, polypeptide 3): acts upstream of or within, IEP PMID:17010113
- DAG1 (Dof-type zinc finger DNA-binding family protein): acts upstream of or within, IMP PMID:11842145
- FAR1: acts upstream of or within, IMP PMID:10444599
- FHY1: acts upstream of or within, IMP PMID:11711433 | involved in, IEA
- GA20OX2 (gibberellin 20 oxidase 2): acts upstream of or within, IEP PMID:15923331
- GA2OX2 (gibberellin 2-oxidase): acts upstream of or within, IEP PMID:17010113
- GA2OX6 (gibberellin 2-oxidase 6): acts upstream of or within, IEP PMID:17010113
- GA3OX1 (gibberellin 3-oxidase 1): acts upstream of or within, IEP PMID:17010113
- GA3OX2 (gibberellin 3-oxidase 2): acts upstream of or within, IEP PMID:17010113
- GIL1 (glucose-6-phosphate isomerase, putative (DUF641)): acts upstream of or within, IMP PMID:16640600 | involved in, IEA; IBA
- LAF1 (myb domain protein 18): acts upstream of or within, IMP PMID:11581165
- NCED6 (nine-cis-epoxycarotenoid dioxygenase 6): acts upstream of or within, IEP PMID:17010113
- PHOT1 (phototropin 1): acts upstream of or within, IMP PMID:32855213
- PIF3 (phytochrome interacting factor 3): acts upstream of or within, IMP PMID:10318970
- SAUR9 (SAUR-like auxin-responsive protein family): involved in, IEP PMID:29258424; IBA

Genes annotated directly: involved in, IBA (6):
AT4G34760, AT5G66260, AT1G75580, AT3G51200, AT1G19830, AT2G16580

Genes annotated directly: involved in, IEA (12):
AT1G53380, AT2G17990, AT2G30380, AT2G32130, AT2G45260, AT3G14870, AT3G60680, AT4G33320, AT4G34080, AT4G36100, FHL, UNE1

Further genes annotated to more specific terms (221):
ABA1, ABCB13, ABCI21, ACDO1, ACT2, ADS2, ADS4, AFR, AGO1, AHL22, ALC, AMP1, ANK6, ARR15, ARR3, ARR4, ARR6, ARR7, AT1G18810, AT1G45180, AT1G61620, AT1G64620, AT1G68240, AT1G79600, AT1G80360,
AT2G16365, AT2G47890, AT3G01490, AT3G22750, AT3G59780, AT4G13790, AT4G14780, AT4G25260, AT4G28790, AT4G28800, AT4G28811, AT4G28815, AT4G31200, AT4G32250, AT4G32700, AT4G33980, AT4G34550, AT5G03220, AT5G03500, AT5G06550, AT5G10200, AT5G20170, AT5G42940, AT5G50000, AT5G52660,
AT5G61670, AT5G63080, AT5G63440, AT5G65300, ATAB2, ATH1, ATMRK1, BBX16, BBX18, BBX19, BBX21, bbx23, BBX32, BIG, BLH1, BNQ2, BNQ3, BZS1, CaS, CDF1, CGA1, CKB1, ckl3, ckl4, CO,
COI1, COL3, COP1, COP13, COP8, COP9, COR15A, COR27, CP1, CR88, CRY1, CSA1, CSN5A, CSN5B, CSN6A, CUL4, CYP83B1, DAG2, DRT111, EID1, EIF3E, ELF3, ELF4, ELIP1, ELIP2,
ERD9, ESC, EXP3, EXPA1, FHY3, FUS12, FUS5, FUS6, GAI, GI, GRF7, HAT1, HAT2, HAT3, HB-2, HB4, HCF107, HDA15, HFR1, HLS1, HRB1, HY5, HYH, IAA29, IAA6,
JAR1, KAI2, KIN1, LAF3, LCB2, LCL1, LHCB2.1, LHCB2.2, LHCB2.3, LIP1, LRB1, LRB3, LSH1, LZF1, MBR1, MBR2, MEE3, MIF1, NAC13, NDPK2, OBP3, OXS3, PAPP2C, PAR1, PAR2,
PAT1, PFT1, PHYA, PHYB, PHYC, PHYD, PHYE, PIF4, PIF7, PIL1, PIL2, PIL5, PIL6, PIN1, PKS1, PKS2, PKS4, POB1, POR C, PORA, PORB, PP5.2, PP7, PRE1, PRE5,
PRR3, PRR5, PRR7, PRR9, PTAC12, PTAC6, RFI2, RGA1, ROC1, RR5, RRC1, RTFL13, RTFL16, RTFL17, RTFL18, RTFL21, RUP1, RVE8, SBH1, SBH2, SCL21, SHB1, SIG2, SIGE, SMP2,
SOB3, SOUL-1, SPA1, SPA2, SPA3, SPA4, SPT, SPT1, SRR1, SRS5, STH, STO, TAA1, TED3, TOPP4, TSA1, UNE10, XCT, XTH15, ZFP1, ZTL

GO term: response to red or far red light
Any process that results in a change in state or activity of a cell or an organism (in terms of movement, secretion, enzyme production, gene expression, etc.) as a result of a red or far red light stimulus. Red light is electromagnetic radiation of wavelength of 580-700nm. Far red light is electromagnetic radiation of wavelength 700-800nm. An example of this response is seen at the beginning of many plant species developmental stages. These include germination, and the point when cotyledon expansion is triggered. In certain species these processes take place in response to absorption of red light by the pigment molecule phytochrome, but the signal can be reversed by exposure to far red light. During the initial phase the phytochrome molecule is only present in the red light absorbing form, but on absorption of red light it changes to a far red light absorbing form, triggering progress through development. An immediate short period of exposure to far red light entirely returns the pigment to its initial state and prevents triggering of the developmental process. A thirty minute break between red and subsequent far red light exposure renders the red light effect irreversible, and development then occurs regardless of whether far red light exposure subsequently occurs.
Identifier: GO:0009639
Parent terms: is a response to light stimulus
Child terms with annotated genes: photomorphogenesis (88); shade avoidance (19); response to red light (95); response to far red light (67); cellular response to red or far red light (76)
